Organism: Homo sapiens
Source: miEAA, miRTarBase mature

microRNAs (11):
hsa-miR-324-5p, hsa-miR-484, hsa-miR-877-3p, hsa-miR-342-3p, hsa-miR-18a-3p, hsa-miR-331-3p, hsa-miR-93-3p, hsa-miR-3189-3p, hsa-miR-26b-5p, hsa-miR-615-3p, hsa-miR-193b-3p

microRNA set: SF3B2
